# protein-folding chaperone binding

Organism: Bos taurus
Source: Gene Ontology annotations
Aspect: molecular function
Evidence codes: IBA biological aspect of ancestor; IEA electronic annotation; ISS sequence or structural similarity

Binding to a chaperone protein, a class of proteins that bind to nascent or unfolded polypeptides and ensure correct folding or transport.

Genes annotated directly (5):
- TSACC (TSSK6 activating cochaperone): enables, IEA; ISS; IBA
- VWF (von Willebrand factor): enables, IEA; ISS
- HSPE1 (heat shock protein family E (Hsp10) member 1): enables, ISS; IBA
- SOD1 (superoxide dismutase 1): enables, ISS
- DNAJA1 (DnaJ heat shock protein family (Hsp40) member A1): enables, ISS; IBA

Genes annotated directly: enables, IEA (41):
- ATP1A3 (ATPase Na+/K+ transporting subunit alpha 3)
- TERT (telomerase reverse transcriptase)
- GRPEL1 (GrpE like 1, mitochondrial)
- MLEC (malectin)
- AMFR (autocrine motility factor receptor)
- TIMM10 (translocase of inner mitochondrial membrane 10)
- SUGT1 (SGT1 homolog, MIS12 kinetochore complex assembly cochaperone)
- DNAJC9 (DnaJ heat shock protein family (Hsp40) member C9)
- FNIP2 (folliculin interacting protein 2)
- LRP2 (LDL receptor related protein 2)
- A0AAA9SI25
- SACS (sacsin molecular chaperone)
- AHSA1 (activator of HSP90 ATPase activity 1)
- GRN (granulin precursor)
- DNAJB1 (DnaJ heat shock protein family (Hsp40) member B1)
- LOC615521 (GrpE-like 2, mitochondrial-like)
- TUBA1A (tubulin, alpha 1a)
- AHSA2 (activator of HSP90 ATPase homolog 2)
- HSCB (HscB mitochondrial iron-sulfur cluster cochaperone)
- DNAJC10 (DnaJ heat shock protein family (Hsp40) member C10)
- BAG4 (BAG cochaperone 4)
- HES1 (hes family bHLH transcription factor 1)
- BAG1 (BAG cochaperone 1)
- ALB (albumin)
- USP13 (ubiquitin specific peptidase 13)
- FNIP1 (folliculin interacting protein 1)
- GRPEL2 (GrpE like 2, mitochondrial)
- TIMM9 (translocase of inner mitochondrial membrane 9)
- KSR1 (kinase suppressor of ras 1)
- DNAJC1 (DnaJ heat shock protein family (Hsp40) member C1)
- CDC25A (cell division cycle 25A)
- BAG2 (BAG cochaperone 2)
- CDC37 (cell division cycle 37, HSP90 cochaperone)
- PACRG (parkin coregulated)
- SLC12A2 (solute carrier family 12 member 2)
- DNAAF6 (dynein axonemal assembly factor 6)
- SCARB2 (scavenger receptor class B member 2)
- ATP1A2 (ATPase Na+/K+ transporting subunit alpha 2)
- WRAP53 (WD repeat containing antisense to TP53)
- SYVN1 (synoviolin 1)
- HSPB6 (heat shock protein family B (small) member 6)

Genes annotated directly: enables, IBA (10):
A0A3Q1LUN8, A0A3Q1MBC6, DNAJA2, DNAJB5, DNAJB6, DNAJB9, ERP29, HSPD1, PTGES3, STUB1

Genes annotated directly: enables, IEA; IBA (4):
BAG3, BAG5, DNAJC3, TIMM44

Genes annotated directly: enables, IBA; IEA (4):
DNAJA4, DNAJB4, DNAJB8, PFDN6

Further genes annotated to more specific terms (26):
A0ABI0P0L7, BAG6, CYP2C87, CYP2E1, DNAJB12, DNAJB14, DNAJB2, DNAJC18, DNAJC2, DNAJC8, DNLZ, ERN1, FICD, HDAC8, HIKESHI, LOC780805, MSR1, MVD, NOD2, NUP62, PGLYRP1, PPEF2, PPID, RNF207, SNCA,
TTC4

Identifier: GO:0051087
Synonyms: chaperone protein binding
Parent terms: is a protein binding
Child terms with annotated genes: Hsp70 protein binding (35)
